# GO0048489 synaptic vesicle transport

Organism: Homo sapiens
Source: miEAA, miRWalk GO mature

microRNAs (25):
- hsa-miR-1-3p
- hsa-miR-10a-5p
- hsa-miR-1226-3p
- hsa-miR-124-3p
- hsa-miR-125b-5p
- hsa-miR-130a-3p
- hsa-miR-155-5p
- hsa-miR-17-5p
- hsa-miR-186-5p
- hsa-miR-19a-3p
- hsa-miR-19b-1-5p
- hsa-miR-200a-3p
- hsa-miR-214-3p
- hsa-miR-221-3p
- hsa-miR-30a-5p
- hsa-miR-30c-5p
- hsa-miR-320a-3p
- hsa-miR-331-3p
- hsa-miR-335-5p
- hsa-miR-34a-5p
- hsa-miR-425-5p
- hsa-miR-532-3p
- hsa-miR-615-3p
- hsa-miR-744-5p
- hsa-miR-92a-3p
